Set: PMC8046170 F3
Species: Homo sapiens
Database: Enrichr library PFOCR Pathways 2023
Study: PMC8046170
Set type: genes read from a pathway figure of a published paper
Resource: https://pfocr.wikipathways.org/

Genes (14):
- C7 (complement C7)
- C1S1
- C1S (complement C1s)
- C3 (complement C3)
- TCN1 (transcobalamin 1)
- C4B (complement C4B (Chido/Rodgers blood group))
- C4A (complement C4A (Chido/Rodgers blood group))
- C2 (complement C2)
- C6 (complement C6)
- VTN (vitronectin)
- C5 (complement C5)
- C9 (complement C9)
- CRP (C-reactive protein)
- C1S2
